Gene set: Insulin autoimmune syndrome
Species: Homo sapiens
Database: Enrichr library Rare Diseases GeneRIF Gene Lists
Set type: genes associated with a disease
Resource: https://www.ncbi.nlm.nih.gov/gene/about-generif

Genes (27):
ABHD6 ADAM17 ADIPOQ AIRE ALMS1 CTLA4 ECE2 FOXP3 GAD2 GSTT1 HGF HLA-DQA1 HLA-DRB1 HLA-DRB3 IFIH1 IGF1R INS INSR ITLN1 PHOX2B PTPN22 SFRP5 SGK1 SHOX SLC19A2
STAT4 WFS1
